Organism: Mus musculus
Source: Enrichr library ENCODE Histone Modifications 2015
Set type: genes marked by a histone modification in a cell type, from ChIP-seq
Resource: http://genome.ucsc.edu/ENCODE/downloads.html

Genes (2000):
0610009L18Rik, 1110020A21Rik, 1110046J04Rik, 1110059G10Rik, 1110065P20Rik, 1600012H06Rik, 1700007L15Rik, 1700008J07Rik, 1700016L04Rik, 1700034H15Rik, 1700034P13Rik, 1700045H11Rik, 1700052K11Rik, 1700086O06Rik, 1700101I11Rik, 1810062O18Rik, 2310061I04Rik, 2500004C02Rik, 2510039O18Rik, 2610306M01Rik, 2700049A03Rik, 2810002D19Rik, 2810025M15Rik, 3110001I22RIK, 3830408C21Rik,
4732416N19Rik, 4833420G17Rik, 4921511C10Rik, 4930405A21Rik, 4930413G21Rik, 4930453N24Rik, 4930465K10Rik, 4930509E16Rik, 4930513N10Rik, 4930515G01Rik, 4930528A17Rik, 4930539J05Rik, 4930579G18Rik, 4930583K01Rik, 4933433G15Rik, 5031425E22Rik, 6030458C11Rik, 9230114K14Rik, 9430083A17Rik, 9430091E24Rik, A230056P14Rik, A330032B11Rik, A330035P11Rik, A330041J22Rik, A530013C23Rik,
A630072M18Rik, A730017L22Rik, A830082N09Rik, A930007I19Rik, AA415398, Aak1, Abca1, Abcc1, Abi1, Abi3, Abl2, Acad10, Acadsb, Acbd4, Acbd6, Acot7, Actg1, Actn1, Actn2, Actr3, Actr8, Acvr1, Acvrl1, Adgrl2, Adnp,
Ado, Aebp2, Afdn, Afg2b, Aftph, Agap3, Agfg1, Agfg2, Aggf1, Ago2, Ago4, Agpat3, Agtrap, AI314180, AI463170, Aifm2, Aip, Ak4, Akap10, Akap11, Akap9, Akirin1, Akr7a5, Akt3, Alas1,
Aldh6a1, Aldh7a1, Alg13, Alg2, Alkbh1, Alkbh3, Alkbh5, Alyref, Ambra1, Amd1, Amd2, Amfr, Ammecr1, Amotl2, Anapc11, Anapc4, Anapc7, Ank, Ankfy1, Ankmy2, Ankrd13a, Ankrd13c, Ankrd17, Ankrd44, Ankrd52,
Ankzf1, Anp32e, Anxa11, Anxa6, Ap1ar, Ap2a2, Ap3s1, Ap4s1, Apbb2, Aph1a, Aplp2, Appl1, Aqr, Arap2, Arcn1, Arel1, Arf1, Arf6, Arfgap1, Arfgap3, Arfgef1, Arfrp1, Arglu1, Arhgap1, Arhgap21,
Arhgap27os3, Arhgap32, Arhgef10, Arhgef11, Arhgef12, Arhgef18, Arhgef5, Arid1a, Arid4b, Arih2, Ark2n, Arl1, Arl5a, Arl6ip4, Arl6ip6, Arl8a, Armc1, Armc8, Arpc1a, Arpc1b, Arpc2, Arpc5l, Ash1l, Asrgl1, Asxl1,
Atad3a, Atad3aos, Atad5, Atf2, Atg12, Atg13, Atg3, Atg9a, Atm, Atp11c, Atp13a3, Atp2a2, Atp5f1a, Atp5f1b, Atp5f1d, Atp5f1e, Atp5mc3, Atp5mf, Atp5mg, Atp5mk, Atp5pb, Atp5pd, Atp6v1c1, Atp6v1e1, Atpaf1,
Atpsckmt, Atrn, Atxn1l, Atxn7, AV051173, B130006D01Rik, B130034C11Rik, B230216N24Rik, B230217O12Rik, B230219D22Rik, B230312C02Rik, B230319C09Rik, B3galt2, B3galt6, B3gnt2, B4galt5, Bag5, Banf1, Bax, Bbip1, BC005537, BC005561, BC016423, BC018507, BC020402,
BC024978, BC026590, BC030336, BC031361, BC037032, BC049715, BC056474, BC100451, Bcr, Becn1, Bet1, Bet1l, Bfar, Bik, Birc6, Blcap, Blmh, Bloc1s4, Bltp2, Bltp3b, Bmal1, Bmp6, Bmpr2, Bnip2, Bnip3,
Bnip3l, Bola3, Bora, Bpnt2, Bptf, Braf, Brap, Brd3, Brd4, Brd7, Brf1, Brms1, Brpf1, Btbd1, Btbd3, Btf3, Btg1, Btg3, Bud31, Bysl, Bzw2, C130036L24Rik, C1qbp, C1qtnf5, C2cd2l,
C2cd3, C8g, C920021L13Rik, C9orf72, Cab39, Cachd1, Cacna1d, Calm2, Calr, Camk2n1, Camsap1, Camsap2, Cand1, Cand2, Capza1, Carm1, Cbfa2t2, Cbl, Cbx1, Cbx2, Cbx3, Ccdc146, Ccdc186, Ccdc43, Ccdc51,
Ccdc77, Ccdc8, Ccdc93, Ccm2, Ccng2, Ccnj, Cct5, Cct8, Cdc23, Cdc37, Cdc37l1, Cdc42, Cdc42bpa, Cdc42ep3, Cdc42se1, Cdc73, Cdip1, Cdipt, Cdk12, Cdk16, Cdkn1b, Cds2, Cebpg, Celf1, Cep120,
Cep170, Cep19, Cep350, Cep68, Cep85l, Cep89, Cerk, Cers2, Cert1, Cfap119, Cfap97, Cfdp1, Cggbp1, Chaserr, Chchd2, Chchd7, Chd6, Chd7, Chd8, Chic2, Chm, Chmp2b, Chpt1, Chtf8, Chtop,
Chuk, Ciapin1, Cibar1, Cisd1, Cited2, Clint1, Clk1, Clk2, Clptm1, Clptm1l, Clstn1, Cltb, Cltc, Cmas, Cmtm4, Cnksr3, Cnn2, Cnot11, Cnot2, Cnot6, Cnot6l, Cnot8, Cnpy3, Coa8, Cog3,
Cog4, Cog8, Coil, Commd1, Cop1, Copa, Copb1, Cops2, Cops5, Cops8, Coq2, Coq5, Coq6, Coq9, Corin, Cox11, Cox6a1, Cox6b1, Cox6c, Cox7a2, Cox7a2l, Cox7c-ps1, Cox8a, Cpeb2, Cpeb3,
Cpeb4, Cped1, Cpne1, Cpsf1, Cpsf6, Cramp1, Crbn, Crebbp, Crebzf, Crim1, Cript, Crls1, Crybg3, Cs, Csde1, Csnk1a1, Csnk1g3, Csnk2a2, Csnk2b, Cspp1, Csrnp2, Ctdp1, Ctnna1, Ctnnbip1, Ctsl,
Cttnbp2nl, Cul2, Cul3, Cul4a, Cul5, Cux1, Cwc15, Cwf19l2, Cyb5d2, Cyc1, Cyfip1, Cyth3, D130020L05Rik, D17H6S53E, D330023K18Rik, D330050I16Rik, Daam1, Dag1, Dazap2, Dbf4, Dbr1, Dcaf8, Dctn1, Dctn2, Ddit4,
Ddx19a, Ddx24, Ddx31, Ddx3x, Ddx46, Ddx6, Dedd, Dek, Dele1, Dennd5b, Denr, Dffa, Dgcr2, Dgcr8, Dgkq, Dhrs1, Dhx15, Dhx57, Dhx9, Dicer1, Dido1, Dip2a, Dlat, Dlg1, Dlgap4,
Dmac1, Dnaaf1, Dnaja2, Dnajb11, Dnajb12, Dnajb7, Dnajc11, Dnajc14, Dnajc19, Dnajc5, Dnajc8, Dnal4, Dnlz, Dnm2, Dnmt3aos, Dnttip1, Dock7, Dohh, Dolk, Dpagt1, Dpf2, Dpm1, Dpm3, Dpp8, Drg2,
Drosha, Dsg2, Dusp6, Dxo, Dync2i1, Dynlrb1, Dynlt3, Dyrk1a, Dyrk2, E030024N20Rik, E130304I02Rik, E130308A19Rik, E2f6, E330033B04Rik, E4f1, Eaf1, Ears2, Ecscr, Edc3, Edc4, Edem1, Edem3, Eef1b2, Eefsec, Efr3a,
Ehbp1l1, Ehd2, Ei24, Eif1ad, Eif2d, Eif3a, Eif3f, Eif3h, Eif3i, Eif3m, Eif4a2, Eif4b, Eif4ebp2, Eif4ebp3, Ell, Eloa, Elob, Elovl5, Elp1, Elp3, Emc1, Emc6, Eno1, Eno1b, Enoph1,
Ensa, Entr1, Ep300, Ephb3, Epm2aip1, Eps15, Erbb2, Ergic2, Eri3, Erp44, Errfi1, Esrra, Ess2, Erf, Etnk1, Ets2, Evl, Exoc4, Exoc6b, Exoc8, Exosc10, Extl2, Fabp3, Faf2, Fam114a2,
Fam117b, Fam120a, Fam120aos, Fam120c, Fam133b, Fam13b, Fam161b, Fam168a, Fam174b, Fam185a, Fam193a, Fam193b, Fam199x, Fam220a, Fam76a, Fam98b, Fars2, Fastkd5, Fbxl20, Fbxl3, Fbxo11, Fbxo22, Fbxo28, Fbxo3, Fbxo32,
Fbxo33, Fbxo38, Fbxo42, Fbxw8, Fcf1, Fcgrt, Fem1b, Fer, Fgd5, Fgd6, Fhip1a, Fhip2a, Fibp, Fig4, Fkbp4, Fkbp9, Flad1, Flcn, Flicr, Fmnl1, Fmr1, Fmr1os, Fnbp1, Fnbp1l, Fndc3a,
Fndc3b, Fnip1, Foxa3, Foxj2, Foxj3, Foxk2, Frmd8, Frs2, Fryl, Ftl1, Fubp1, Fv1, Fxr1, Fxr2, Fxyd6, Rufy3, Fyttd1, Fzd4, G3bp2, Gabarapl1, Gabarapl2, Gabpb1, Galk2, Galnt2, Galnt4,
Gan, Garre1, Gatad2a, Gatad2b, Gatc, Gba2, Gcc1, Gch1, Gcn1, Gde1, Gdi1, Get3, Gga3, Ggnbp2, Ggps1, Gid8, Git1, Glb1, Gle1, Glmp, Glo1, Glrx3, Gls, Glt8d1, Glud1,
Gm10069, Gm11517, Gm11696, Gm12238, Gm12669, Gm13375, Gm14169, Gm15545, Gm15713, Gm15787, Gm15880, Gm15910, Gm16062, Gm16596, Gm16796, Gm16907, Gm19522, Gm20324, Gm21057, Gm4013, Gm4925, Gm5105, Gm5475, Gm6793, Gm6981,
Gm7334, Gm7367, Gm7854, Gm9899, Gm9961, Gmcl1, Gmeb2, Gmfb, Gna12, Gna13, Gnaq, Gnb1, Gng5, Gngt2, Golga2, Golga3, Golga4, Golph3, Golt1b, Gopc, Gpaa1, Gpank1, Gpatch8, Gpbp1, Gpr107,
Gpr183, Gprasp3, Gps1, Gramd1b, Grb2, Grsf1, Gsk3b, Gt(ROSA)26Sor, Gtf2a2, Gtf2f2, Gtf2h1, Gtf2h4, Gtf3c4, Gtpbp1, Gypc, H2ax, H2az2, H3f5, H4c6, Habp4, Hacd2, Hapstr1, Harbi1, Hbs1l, Hcfc2,
Hdac1, Hdac4, Hdhd5, Heatr5a, Hectd1, Hectd3, Hectd4, Helq, Helz, Herc1, Herc3, Herpud1, Hexim2, Hif1a, Hif1an, Higd1a, Higd2a, Hikeshi, Hjv, Hmgcl, Hnrnpa0, Hnrnpa2b1, Hnrnpa3, Hnrnpd, Hnrnpdl,
Hnrnpk, Hnrnpll, Hnrnpr, Hnrnpu, Hps5, Hsdl1, Hspa12b, Htr2b, Hus1b, Ier3ip1, Ier5, Ier5l, Iffo1, Ifih1, Ifitm5, Ifnar1, Ift140, Igip, Igtp, Ikzf5, Il17rd, Ilkap, Ing2, Ino80d, Ino80dos,
Ints14, Ints6l, Invs, Ip6k2, Ipo7, Iqcb1, Iqgap1, Irak1, Itch, Itgb1, Itm2b, Itm2c, Itpripl2, Itsn2, Jak1, Jcad, Jmjd1c, Jmjd4, Jmjd8, Jmy, Kansl2, Kansl3, Kat2a, Kat6a, Kcmf1,
Kcnk3, Kctd2, Kctd20, Kctd6, Kdelr1, Kdelr2, Kdm1a, Kdm1b, Kdm2a, Kdm3b, Kdm4d, Kdm5a, Kdm5b, Kdsr, Khdc4, Khdrbs1, Kif15, Kif2a, Kif3b, Kif5b, Klc1, Klf16, Klf3, Klhdc8b, Klhl10,
Klhl11, Klhl12, Klhl3, Kmt2e, Krcc1, Ktn1, Lama4, Lama5, Lamp1, Lamp2, Lamtor1, Lamtor3, Lamtor5, Lancl1, Larp4b, Lats1, Lcor, Ldb2, Lemd3, Leo1, Letm1, Lgals9, Lifr, Lin52, Lmtk2,
Lpin2, Lpp, Lppos, Lrch3, Lrp12, Lrp6, Lrpap1, Lrpprc, Lrrc40, Lrrc51, Lrrc58, Lrrc59, Lrrc8c, Lrrtm2, Lrwd1, Lsg1, Lsm12, Lsm5, Ltap1, Luc7l3, Lxn, Lypla1, Lyrm4, Lyset, Maco1,
Macrod2, Mad1l1, Madd, Magi3, Magohb, Maip1, Malsu1, Man2b1, Map1s, Map2k4, Map3k2, Map7d1, Mapk14, Mapk1ip1, Mapk1ip1l, Mapk6, Mapk7, Mapk8ip3, Mapkapk5, Marchf5, Marchf6, Marchf7, Mark4, Mat2a, Mau2,
Max, Mbd1, Mbd2, Mbip, Mbtd1, Mcat, Mccc1os, Mcl1, Mcrip1, Mdm4, Med10, Med13, Med13l, Med17, Med19, Med20, Med22, Med26, Med28, Med29, Mef2a, Megf9, Memo1, Mettl3, Mettl6,
Mfap3, Mff, Mfrp, Mfsd6, Mga, Mgat4a, Mib1, Mical2, Micu2, Micu3, Mid2, Mier2, Mindy2, Mir101a, Mir103-1, Mir103-2, Mir1192, Mir1306, Mir155, Mir17, Mir17hg, Mir18, Mir181c, Mir181d, Mir1898,
Mir1929, Mir1930, Mir1933, MIR1940, Mir1949, Mir1955, Mir1964, Mir1966, Mir19a, Mir19b-1, Mir20a, Mir23a, Mir24-2, Mir26b, Mir27a, Mir3058, Mir3074-2, Mir3077, Mir30a, Mir30b, Mir30c-2, Mir30d, Mir3106, Mir340, Mir467f,
Mir490, Mir5106, Mir5132, Mir568, Mir701, Mir718, Mir744, Mir761, Mir92-1, Mirlet7d, Mirlet7g, Mirlet7i, Mitd1, Mkln1, Mkln1os, Mknk2, Mkrn1, Mlec, Mlh1, MLL2, Mllt1, Mllt11, Mlxip, Moap1, Mob2,
Mob4, Mocs3, Mon2, Morc3, Morf4l1-ps1, Morn1, Morn2, Mov10, Mpdz, Mpi, Mplkip, Mprip, Mrpl14, Mrpl18, Mrpl3, Mrpl30, Mrpl38, Mrpl39, Mrpl47, Mrps18c, Mrps2, Mrps30, Mrps35, Mrps7, Mrtfb,
Mrto4, Msantd2, Msantd4, Msrb3, Mta1, Mtch1, Mtdh, Mtf1, Mtfr1l, Mtmr2, Mtmr3, Mtmr4, Mtnap1, Mtx2, Mul1, Mvb12b, Mvp, Mxd1, Mycbp2, Myef2, Myl12b, Mylip, Myo1d, Mzt1, N4bp1,
Naa15, Naa20, Naa25, Naa30, Naa38, Nab1, Naca, Nap1l1, Nars1, Natd1, Naxd, Naxe, Nbea, Nbeal1, Nckap1, Ncoa1, Ncoa3, Ncoa5, Ncstn, Ndst1, Ndst2, Ndufab1, Ndufb3, Ndufb4, Ndufb5,
Ndufb6, Ndufb8, Ndufb9, Ndufc2, Ndufs1, Ndufv2, Necap2, Nelfb, Nelfcd, Nes, Nfat5, Nrf1, Nfib, Nfic, Nfkb1, Nfkbib, Nfkbil1, Nfu1, Ngdn, Nhlrc3, Nif3l1, Nifk, Nip7, Nipa2, Nit1,
Nkx2-5, Nnat, Noa1, Nob1, Noct, Nol9, Nom1, Nop16, Nop58, Nop9, Npat, Npepps, Nploc4, Npm1, Npm3, Npr2, Nptn, Nr3c1, Nrip1, Nscme3l, Nsd2, Nsd3, Nt5c3b, Nucleolin, Nudc,
Nufip2, Numb, Nup188, Nup205, Nus1, Nxf1, Oaz1, Oaz1-ps, Oaz2, Obscn, Oga, Ogfr, Ogt, Oip5os1, Opa1, Optn, Nrp, ORF61, Ormdl2, Osbp, Osbpl11, Osbpl8, Ostc, Otud5, Otulin, Oxsr1,
P2ry1, Pabpc1, Pabpn1, Paf1, Pafah1b1, Pafah1b2, Paip1, Pan3, Parail, Pard3, Pard3b, Parg, Parl, Parp10, Particl, Parvb, Patl1, Pbxip1, Pcbp1, Pcdhgb1, Pcdhgc5, Pcf11, Pcgf3, Pcgf5, Pcid2,
Pcmtd2, Pcna, Pcnx1, Pcyt2, Pdap1, Pdcd10, Pdcd11, Pdcd2l, Pdcd7, Pde12, Pde3a, Pde6d, Pde7a, Pdgfb, Pdia6, Pdpk1, Pdrg1, Pds5a, Pds5b, Pdzd8, Pelp1, Pex11b, Pex14, Pex19, Pex6,
Pfdn1, Pfdn2, Pfn1, Pgam5, Pgap4, Pgd, Pigf, Pgs1, Phc3, Pheta1, Phf10, Phf13, Phf14, Phf2, Phlda3, Phlpp1, Phlpp2, Phxr4, Pias1, Pias4, Pigk, Pigx, Pik3r1, Pim1, Pin1,
Pip5k1a, Pja2, Pkia, Plaa, Plag1, Plagl2, Plcb4, Plcd3, Plekha3, Plekhg5, Plekhm1, Plekhm2, Plekhm3, Pln, Plpbp, Pmm2, Pmpca, Pmpcb, Pnn, Pofut1, Polb, Polr1c, Polr2c, Polr2d, Polr2m,
Pom121, Pomgnt2, Popdc1, Ppard, Ppargc1b, Ppfia1, Pphln1, Ppie, Ppig, Ppil4, Ppm1g, Ppm1n, Ppme1, Ppp1ca, Ppp1r12b, Ppp1r14c, Ppp1r15b, Ppp1r3f, Ppp1r7, Ppp1r8, Ppp2cb, Ppp2r2d, Ppp2r5e, Ppp3ca, Ppp3cb,
Ppp4r1, Ppp4r3a, Ppp6r1, Ppp6r3, Pptc7, Prdm2, Prdm4, Prdx6, Prkab2, Prkaca, Prkar1a, Prkd3, Prkx, Prmt1, Proser1, Prpf18, Prpf38b, Prpf39, Prpf40a, Prpf4b, Prpf8, Psmb3, Psmb4, Psmb7, Psmc1,
Psmd1, Psmd11, Psmd12, Psmd14, Psmd2, Psmd3, Psmd4, Psmd7, Psmd9, Psme2, Pten, Ptges3l, Ptgir, Ptp4a2, Ptpmt1, Ptpn1, Ptpn11, Ptpn23, Ptpra, Ptprm, Pttg1, Pum1, Pwwp2a, Pygo1, Qki,
R3hdm2, RAB1, Rab12, Rab14, Rab22a, Rab26os, Rab28, Rab2a, Rab5a, Rab5b, Rab7, Rab8b, Rab9, Rabep1, Rabgap1, Rabl6, Rad17, Rad21, Rad23b, Rad54l2, Raf1, Ralgapb, Ramac, Ran, Ranbp6,
Ranbp9, Rangap1, Rap1a, Rapgef2, Raph1, Rars1, Rasa2, Rasal2, Rasgrf2, Rasip1, Rb1cc1, Rbbp5, Rbbp6, Rbbp7, Rbbp9, Rbck1, Rbm12, Rbm26, Rbm27, Rbm39, Rbm45, Rbm5, Rbm6, Rbsn, Rbx1,
Rcl1, Rcor1, Rdh11, Recql, Reep3, Rela, Reps1, Rer1, Rere, Retreg3, Rfc2, Rfng, Rfx7, Rfxap, Rgmb, Rgp1, Rheb, Rhoa, Rhob, Rhoq, Ric1, Rictor, Rilpl2, Riox1, Ripk1,
Ripk2, Ripor1, Rmdn2, Rmi1, Rmnd5a, Rmnd5b, Rnf10, Rnf114, Rnf121, Zfp36, Rnf157, Rnf169, Rnf214, Rnf216, Rnf217, Rnf31, Rnf34, Rnf40, Rnf7, Rnpepl1, Rnps1, Robo4, Rock1, Rock2, Rp9,
Rpl13, Rpl17, Rpl19, Rpl27a, Rpl32, Rpl35, Rpl5, Rpl7a, Rpn1, Rprd1b, Rps10, Rps13, Rps14, Rps15a, Rps15a-ps6, Rps20, Rps4x, Rps6ka4, Rps6kb1, Rps7, Rragc, Rreb1, Rsbn1l, Rsl24d1, Rsrp1,
Rsu1, Rtcb, Rtf1, Rtraf, Rufy2, Rundc1, Ryk, S100a16, Samtor, Sap18, Sap18b, Sar1a, Saraf, Sarnp, Sart1, Sbno1, Scaf4, Scap, Scarf1, Scmh1, Scrib, Scyl3, Sdc3, Sdf4, Sec22b,
Sec22c, Sec24b, Sec61b, Sec62, Sem1, Senp2, Septin4, Serbp1, Serf2, Serpinb6a, Sestd1, Setd1a, Setd3, Setd5, Sf3a2, Sf3b3, Sfpq, Sfswap, Sft2d3, Sgk3, Sgms1, Sh3bp5, Sh3bp5l, Shcbp1, Shld2,
Shoc2, Shroom4, Sik1, Sik3, Sin3b, Sipa1l3, Sirt7, Skp1, Slain2, Slc11a2, Slc15a4, Slc23a2, Slc25a16, Slc25a20, Slc25a21, Slc25a29, Slc25a3, Slc25a40, Slc30a7, Slc30a9, Slc35a3, Slc35a5, Slc35b2, Slc35b4, Slc35c1,
Slc35d1, Slc44a1, Slc49a4, Slc4a1ap, Slc66a1, Slco5a1, Slfn5os, Slirp, Slmap, Smad1, Smap1, Smap2, Smarca5, Smarce1, Smc3, Smc5, Smchd1, Smg1, Smg7, Smndc1, Snap47, Snapc3, Snapc4, Snapc5, Snhg4,
Snip1, Snora17, Snora3, Snora43, Snora47, Snora7a, Snord111, Snord17, Snord2, Snord58b, Snord68, Snord70, Snord71, Snord85, Snord87, Snrk, Snrnp48, Snrnp70, Snrpb, Snrpb2, Snrpd1, Snrpd3, Snta1, Snu13, Snx13,
Snx16, Snx19, Snx2, Snx25, Snx30, Snx4, Snx6, Sos2, Sox13, Spata1, Spata2, Spcs1, Spcs2, Specc1l, Spg7, Spin1, Spink10, Sppl3, Spred1, Spry2, Sptbn1, Srfbp1, Srl, Srm, Srp14,
Srrm1, Srrm2, Srsf11, Srsf2, Srsf4, Ss18l1, Ssr3, Ssu72, St3gal5, St3gal6, St7l, Stag1, Stat1, Stat3, Stat6, Stimate, Stip1, Stk24, Stk38, Stk38l, Stk4, Stkld1, Stradb, Strn, Strn3,
Stt3a, Stx17, Stx5a, Stxbp4, Stxbp5, Styx, Sub1, Sucla2, Suclg1, Sugct, Sugp1, Sugt1, Sult1a1, Sumo1, Sumo2, Supt16, Supt5, Supt7l, Surf1, Surf2, Surf4, Susd6, Suv39h1, Suz12, Syap1,
Sympk, Synj2bp, Szrd1, Tab2, Tab3, Taf13, Taf15, Taf3, Taf7, Taf9, Tanc2, Taok1, Tapt1, Tars1, Tatdn1, Tatdn2, Tax1bp3, Tbc1d1, Tbc1d10a, Tbc1d10b, Tbc1d15, Tbc1d16, Tbc1d20, Tbc1d4, Tbc1d9b,
Tbccd1, Tbl1x, Tbrg3, Tcerg1, Me1, Tcf12, Tcp1, Tcta, Tcte2, Tdrp, Polk, Terf2, Tet2, Tet3, Tex10, Tfdp1, Tfip11, Tgfbr1, Tgfbr2, Thap3, Thoc2, Thoc7, Thumpd2, Tial1, Timm23, Timm44,
Timm9, Tjp1, Tjp2, Tlk1, Tlk2, Tm2d1, Tm2d2, Tm9sf1, Tm9sf2, Tm9sf4, Tma7, Tmbim1, Tmbim6, Tmc7, Tmed10, Tmem131, Tmem131l, Tmem134, Tmem168, Tmem185b, Tmem186, Tmem223, Tmem234, Tmem242, Tmem50b,
Tmem63b, Tmppe, Tmsb4x, Tmx2, Tmx3, Tnks2, Tnrc6a, Tomm20, Tomt, Tor1a, Tpm1, Tpmt, Tpp1, Tprg1l, Tra2a, Tra2b, Traf6, Traf7, Trak1, Trak2, Trappc3, Trappc6b, Trappc8, Triap1, Trim11,
Trim33, Trim39, Trim44, Trip12, Trmt1, Trmt2a, Trp53bp1, Trpc1, Trpc4ap, Trrap, Trub1, Tsc1, Tsc22d2, Tsr2, Ttc13, Ttc17, Tti1, Tti2, Tubd1, Tubg1, Tubgcp3, Tubgcp5, Tulp4, Tut4, Twist1,
Txnl1, Tyw5, Uba2, Uba3, Uba5, Ubald1, Ubald2, Ubap2l, Ubc, Ube2b, Ube2d1, Ube2d2b, Ube2d3, Ube2j2, Ube2n, Ube2o, Ube2q1, Ube2v2, Ube2w, Ube2z, Ube3c, Ubfd1, Uba52, Ubl5, Ubox5,
Ubqln1, Ubr5, Ubtd1, Ubxn7, Uchl3, Uchl4, Ufc1, Ugcg, Uhrf2, Unc119b, Unkl, Upf2, Uqcrc2, Uqcrfs1, Urb2, Usb1, Usf3, Ushbp1, Usp16, Usp22, Usp30, Usp34, Usp38, Usp39, Usp4,
Usp47, Usp54, Utp11, Utp18, Utp3, Utp4, Utrn, Vamp2, Vangl2, Vapa, Vcf1, Vcpip1, Vdac2, Vegfb, Vezf1, Vezt, Vgll4, Virma, Vkorc1l1, Vps13d, Vps37a, Vps39, Vps41, Vta1, Vti1a,
Vti1b, Wapl, Wars1, Wasf2, Washc1, Washc4, Wasl, Wbp11, Wdfy1, Wdfy3, Wdr20, Wdr25, Wdr26, Wdr27, Wdr43, Wdr5, Wdr75, Wdr77, Wdr83, Whr1, Wipf1, Wrnip1, Wsb2, Wtap, Wwc2,
Wwtr1, Xpo6, Xpo7, Xpr1, Xrn1, Yap1, Yes1, Yipf3, Yipf4, Yipf5, Ykt6, Yod1, Ypel3, Yrdc, Ythdc1, Ythdf1, Ywhab, Zbtb18, Zbtb2, Zbtb26, Zbtb33, Zbtb34, Zbtb38, Zbtb44, Zbtb46,
Zbtb6, Zbtb8a, Zc3h12c, Zc3h15, Zc3h4, Zcchc4, Zcchc7, Zcchc8, Zcrb1, Zdhhc21, Zdhhc6, Zdhhc8, Zeb1, Zeb1os1, Zer1, Zfand3, Zfas1, Zfhx3, Zfp106, Zfp148, Zfp157, Zfp229, Zfp24, Zfp280b, Zfp292,
Zfp346, Zfp358, Zfp384, Zfp408, Zfp410, Zfp445, Zfp451, Zfp507, Zfp518a, Zfp592, Zfp62, Zfp622, Zfp623, Zfp628, Zfp64, Zfp644, Zfp652, Zfp655, Zfp664, Zfp672, Zfp689, Zfp740, Zfp770, Zfp771, Zfp777,
Zfp839, Zfp84, Zfp870, Zfp933, Zfr, Zfta, Zfyve27, Zgpat, Zhx1, Zkscan14, Zkscan3, Zkscan8, Znfx1, Znhit3, Znrf1, Zranb1, Zscan25, Zswim6, Zswim8, Zwint, Zxdc, Zyg11a, Zzef1

Set: H3K79me2 heart mm9
